Lysosomal alpha-mannosidase (MAN2B1)
Therapeutic Target Database, successful target

Gene: MAN2B1
Synonyms: Laman; Lysosomal acid alpha-mannosidase; Mannosidase alpha class 2B member 1; Mannosidase alpha-B
Class: Glycosyl hydrolase
EC number: EC 3.2.1.24
Function: Necessary for the catabolism of N-linked carbohydrates released during glycoprotein turnover. Cleaves all known types of alpha-mannosidic linkages.

Drugs by highest clinical status
Approved: Velmanase alfa
